# sperm individualization

Organism: Danio rerio
Source: Gene Ontology annotations
Aspect: biological process
Evidence codes: IBA biological aspect of ancestor

The resolution of the male germline syncytium or cyst into individual gametes by packaging each spermatid into its own plasma membrane.

Genes annotated directly (1):
- cfap20 (cilia and flagella associated protein 20): involved in, IBA

Identifier: GO:0007291
Parent terms: is a developmental process involved in reproduction; is a cellularization; part of spermatid development
